GO term: positive regulation of syringal lignin biosynthetic process
Species: Arabidopsis thaliana
Database: Gene Ontology annotations
Description: Any process that activates or increases the frequency, rate or extent of syringal lignin biosynthetic process.
Identifier: GO:1901430
Synonyms: activation of S-lignin biosynthetic process; activation of syringal lignin anabolism; activation of syringal lignin biosynthesis; activation of syringal lignin formation; activation of syringal lignin synthesis; positive regulation of S-lignin biosynthetic process
Parent terms: is a positive regulation of secondary metabolite biosynthetic process; is a regulation of syringal lignin biosynthetic process
Regulates: positively regulates syringal lignin biosynthetic process
Aspect: biological process
Evidence codes: IMP mutant phenotype

Genes annotated directly (2):
- PRX52 (Peroxidase superfamily protein): acts upstream of or within, IMP PMID:25410139
- AtMYB103 (myb domain protein 103): acts upstream of or within, IMP PMID:22967312
